Exc L2-3 RORB PTPN3 - Brain
Homo sapiens, Enrichr library HuBMAP ASCTplusB augmented 2022

Set type: marker genes of a cell type
Resource: https://hubmapconsortium.github.io/ccf-asct-reporter/

Genes (104):
ACSL6, ACTN1, ADCY2, AGBL4, AK5, AKAP6, ANKS1B, ANO3, ATRNL1, CABP1, CACNB2, CACNB4, CADM2, CAMK2A, CDH9, CDKL5, CHN1, CNKSR2, COL4A2, COL5A2, CREG2, CTNNA2, DCLK1, DGKB, DLG2,
DLGAP1, DLGAP2, DYNC1I1, ERICH3, FBN1, FGF12, FN1, FRRS1L, FSTL1, GABRA2, GABRA4, GAD2, GDA, GLRA3, GRIA3, GRIN2A, GRIN2B, GRM3, GRM5, HCN1, HECW1, HLF, HS6ST3, HTR2A, KCNA2,
KCNB1, KCNH5, KCTD16, KIAA0319, KIF5A, LAMB1, LGI1, LMO3, LOC105370610, LOC105378334, LONRF2, LRRC4C, LRRC7, LRRTM3, LSAMP, MAGI2, MAPK10, MCF2, MYO1B, NAPB, NCAM2, NECAB1, NTRK3, OTUD7A, PAK3,
PARVA, PCDH20, PEX5L, PHF24, PPFIA2, PPP2R2B, PTPRT, RAPGEF4, RORB, SCN1A, SCN2A, SCN2B, SLC1A2, SLC24A2, SLC4A10, SLC60A1, SLITRK2, STXBP5L, SYN2, SYT1, SYT16, TAFA1, TAFA2, TMOD2, TNR,
UNC80, VSNL1, VXN, ZNF365
